Organism: Rattus norvegicus
Source: Rat Genome Database disease ontology annotations
Evidence codes: ISO sequence orthology

Genes annotated directly (2):
- Rab5b (RAB5B, member RAS oncogene family): ISO from ClinVar PMID:25741868
- Trh (thyrotropin releasing hormone): ISO from OMIM; ISO from ClinVar PMID:25741868

Disease: Thyrotropin-Releasing Hormone Deficiency
Identifier: DOID:9006335
Synonyms: HYPOTHALAMIC HYPOTHYROIDISM; TRH DEFICIENCY
Parent terms: is a hypothyroidism; is a inherited metabolic disorder
